Organism: Homo sapiens
Source: Enrichr library Cancer Cell Line Encyclopedia
Set type: genes highly expressed in a cancer cell line relative to other lines
Resource: https://portals.broadinstitute.org/ccle/home

Genes (307):
CRYGD, ACADL, GINS3, NHLH2, ZKSCAN7, PLPPR3, GREB1L, SOX11, PCYT1B, SLC35F1, AFDN-DT, ZBTB18, MGC16142, LINC02210, KLHDC8A, FAM162B, ADCYAP1R1, MEX3A, SRRM4, B3GALT2, PGF, DPP6, SSTR2, GALNT17, MEIS1,
FNDC5, TRIM67, PHOX2B, NRSN1, NHLH1, TSPAN11, DCX, DDX1, PCGF1, C14orf132, NXPH1, GFRA2, TMEM121B, NEXMIF, OLFM1, TNMD, APBA1, ZNF445, WFIKKN2, HS3ST4, SPSB4, PIK3C3, STXBP4, ZNF577, TMEM35A,
HDAC2, FXYD6, BSN, MSH4, EYA1, SLC26A10P, RYR2, GPR26, AP3B2, LOC283731, ELAVL4, SCG3, ACVR2B, HTR3A, SLITRK1, MMD, AMH, INKA2, LINC01561, ATP6V1G3, HAND2-AS1, AFDN, RBFOX3, GPRIN1, DCAF7,
LINC02078, LINC01963, GPATCH8, TRIM36, ZNF510, TAFA5, CTNND2, XK, PDZD4, ARL4D, RADIL, PPP1R17, LOC100506343, THSD7B, LSAMP, CEP68, TAGLN3, CHAT, ATP2B3, NEUROG2, ZNF660, ST8SIA3, SYT4, BRIP1, CNTLN,
PTCH1, TULP4, ZNF781, FRMPD1, MSI1, HDAC5, ENOX1, LOC100507246, SIX2, EBF3, FLJ45983, HOXD3, HPCA, TBKBP1, AACSP1, MAD2L1BP, GPR19, RASL11B, NKAIN1, CEP44, PCDH8, CYYR1, KCNG1, MYRIP, IGDCC3,
NBAS, ACTL6B, RIPPLY2, ZSCAN2, H3C3, ARF2P, LOC157627, VANGL2, DCLK3, SORCS1, CHRNA3, NEUROD1, SNAP91, SLC7A14, RALYL, ZFHX2, NYNRIN, HAND2, SIAH3, LOC100507433, SCN3B, AMER3, PPP1R14A, MAB21L2, RUNDC3A,
ZNF501, GPR83, LOC100505875, MYCN, CLVS2, FRRS1L, AKNAD1, PHOX2A, SLC29A4, MMD2, CUX2, MAPK7, CCM2L, SHF, HAND1, DRAXIN, LY6S-AS1, ELAVL2, AGPAT4-IT1, CNGA3, NNAT, KLHL25, RP1-177G6.2, PAK5, CAMKV,
MPP2, LOC100190938, LOC100507194, BICD1, MAB21L1, XPO5, DUSP26, LRATD1, CRHR1, ADAMTS8, CHRNA1, SLC6A2, LOC285878, PLPPR1, GPC2, CCDC177, DLG4, NGFR, LRCH1, MEX3B, PLPPR5, KCNJ8, DPYSL4, ST6GALNAC5, ARK2C,
RUNX1T1, PDE2A, CDH7, MYCNOS, EGFLAM, FBLL1, TRBV25-1, ZIC3, SCN5A, SMIM8, CHRNB4, RNF112, SHD, ESRRG, INSM1, SYNGR4, LHX9, TAFA4, H3-3B, SMAD9, ARHGAP36, INSM2, ATP6V1G2, PRL, CRMP1,
ZKSCAN2, SMG8, NTRK1, TLX2, SNRPE, CNTN2, RAMP2, BHLHE22, FRZB, ATP1A3, PDE1A, LOC100379224, SIX3, FBXO10, KCNB2, RIMS3, MAST1, JPH4, FAM163A, CPLX2, KREMEN1, EYA2, PLPPR4, H3C7, CFAP95,
USP46, KCNH1, TMEM169, HROB, DCHS1, ZNF749, GDAP1L1, SRSF12, TMEM108, MFAP4, NEFM, KCNC1, NMT1, LOC254559, TCEAL7, KCNT2, RPRM, ASTN2, ZNF286A, CCDC3, PCDHAC2, PHF21B, SLC18A3, HRK, TLK2,
CNTFR, LRRTM2, UNK, LOC400692, CECR2, SLC6A15, ELAVL3, LOC100128361, MARCHF11, SEZ6L, TSPAN18, TMOD2, SYN2, DTX3, NCAN, ZNF491, SNAI1, MTCL3, ATOH8, UBE2O, ZSCAN12, TMEM151B, RCOR2, ZBTB46, CACNA1B,
GABRB3, LHFPL4, POPDC1, WDCP, ADAM1A, FLJ33996, CEP85L

Gene list: IMR32 AUTONOMIC GANGLIA
